Dissostichus eleginoides: curated Gene Ontology annotations
Source: UniProt-GOA
Evidence codes: ISS sequence or structural similarity

L-lactate dehydrogenase (NAD+) activity (molecular function, GO:0004459)
- ldha (L-lactate dehydrogenase A chain): enables, ISS
